TG(22:5(4Z,7Z,10Z,13Z,16Z)/22:5(7Z,10Z,13Z,16Z,19Z)/22:6(4Z,7Z,10Z,13Z,16Z,19Z))
Homo sapiens, Harmonizome dataset HMDB Metabolites of Enzymes

Link: http://www.hmdb.ca/metabolites/HMDB55131
Set type: metabolite
Association: protein-metabolite associations by manual literature curation
Measurement: association by literature curation

Genes (34):
APOA1 APOA4 APOA5 APOB APOC3 APOE CD36 CEL CES1 CETP CPT1A CPT1B CPT2 DGAT1 DGAT2 LIPA LIPC LIPE LIPF LIPG LPL MGLL MOGAT1 MOGAT2 MOGAT3
MTTP P4HB PLB1 PNLIP PNLIPRP1 PNLIPRP2 PNPLA3 PNPLA4 SLC27A1
